transepithelial transport
Rattus norvegicus, Gene Ontology annotations

The directed movement of a substance from one side of an epithelium to the other.

Identifier: GO:0070633
Parent terms: is a transport
Child terms with annotated genes: transepithelial chloride transport (10); epithelial fluid transport (13); transepithelial ammonium transport (5)
Aspect: biological process
Evidence codes: IDA direct assay; IEA electronic annotation; IGI genetic interaction; IMP mutant phenotype; ISO sequence orthology; ISS sequence or structural similarity

Genes annotated directly (6):
- Abcc2 (ATP binding cassette subfamily C member 2): involved in, IMP (occurs in blood brain barrier; has input phenytoin; occurs in frontal cortex) PMID:12663688; IGI with UniProtKB:P43245 (occurs in blood brain barrier; occurs in amygdala; has input phenobarbital; occurs in blood brain barrier; occurs in hippocampal formation) PMID:17437408
- Cldn16 (claudin 16): involved in, IDA PMID:15496416
- Golga1 (golgin A1): involved in, IEA; ISO
- Gpld1 (glycosylphosphatidylinositol specific phospholipase D1): involved in, ISS; ISO
- Parp12 (poly (ADP-ribose) polymerase family, member 12): involved in, IEA; ISO
- Prkd1 (protein kinase D1): involved in, IEA; ISO

Genes annotated directly: involved in, ISO (6):
- Abcb1a (ATP binding cassette subfamily B member 1A)
- Abcc1 (ATP binding cassette subfamily C member 1)
- Abcg2 (ATP binding cassette subfamily G member 2)
- Cxadr (CXADR cell adhesion molecule)
- Prss8 (serine protease 8)
- Slc26a6 (solute carrier family 26 member 6)

Further genes annotated to more specific terms (24):
Slc12a1, Edn1, Best1, P2ry6, Cldn18, Ahcyl1, Slc12a2, Pkp1, Scnn1b, Slc9a4, Ednrb, Slc5a1, P2ry4, Ostm1, Cftr, Rhcg, Rhbg, Clcnkb, Aqp1, Clcn7, Aqp8, Itpr1, Csf2, Clcnka
